GO term: glycerol-3-phosphate biosynthetic process
Species: Mus musculus
Database: Gene Ontology annotations
Description: The chemical reactions and pathways resulting in the formation of glycerol-3-phosphate, a phosphoric monoester of glycerol.
Identifier: GO:0046167
Synonyms: glycerol-3-phosphate anabolism; glycerol-3-phosphate biosynthesis; glycerol-3-phosphate formation; glycerol-3-phosphate synthesis
Parent terms: is a glycerol-3-phosphate metabolic process; is a organophosphate biosynthetic process; is a carbohydrate derivative biosynthetic process
Aspect: biological process
Evidence codes: IBA biological aspect of ancestor; IDA direct assay; IMP mutant phenotype; ISS sequence or structural similarity

Genes annotated directly (5):
- Gk5 (glycerol kinase 5): involved in, IDA PMID:28607088; IBA
- Gk (glycerol kinase): involved in, ISS; IBA
- Gk2 (glycerol kinase 2): involved in, IBA
- Pck2 (phosphoenolpyruvate carboxykinase 2 (mitochondrial)): involved in, IMP PMID:41850288
- Slc25a35 (solute carrier family 25, member 35): involved in, IMP PMID:41850288
